Gene set: diversity
Species: Homo sapiens
Database: Harmonizome dataset GeneRIF Biological Term Annotations
Set type: biological term
Association: gene-biological term associations from literature-supported statements describing functions of genes
Measurement: association by literature curation

Genes (223):
ABCB1 ABCB11 ABL1 ACE ACTB ACTG1 ADIPOQ ADRB2 AGER AGTR1 AICDA ALK AMELX AMHR2 ANTXR2 AP2M1 AVPR2 BCL2L13 BDNF BMP3 BRAF BRCA2 BSND C4A C4B
CACNA1H CAPN10 CCL3L1 CCL5 CCR5 CD1D CD44 CEACAM1 CHRNA7 CILK1 CLN5 COL11A1 COL4A1 COL7A1 CSMD1 CX3CR1 CXCL1 CXCL8 CYBA CYP1A1 CYP1B1 CYP21A1P CYP21A2 CYP2C19 CYP2C8
CYP2C9 CYP2D6 CYP3A4 DCLRE1C DPP6 DPP7 EGF EPHA1 ERAP1 ERAP2 ERF ERN1 ESR1 ESR2 ETV6 EWSR1 FAM20A FANCC FANCL FGFR1 FGFR2 FGFR3 FGFR4 FLG FLNA
FMNL1 FMR1 FOS FTL FUT2 FZD7 G6PC2 G6PD GCK GCKR GH1 GHSR GJB1 GNB3 GPR55 GRN GSK3B GSTM1 HAVCR1 HBB HLA-B HLA-C HLA-DPA1 HP HSPB7
IDH1 IFNL3 IGH IGHD IGHM IGK IL2 INS ITGB1 JAK2 JUN KCNE2 KCNH2 KCNK2 KCNQ1 KCNQ5 KIR2DL1 KIR2DL5A KIR2DL5B KIR2DS1 KIR2DS3 KIR3DL1 KIR3DL3 L1RE1 LEP
LMNA MAK MAPT MC1R MC4R MFAP2 MICA MLANA MMP1 MOK MSH4 MSH5 MTNR1B MTR MX1 MYOC NAA60 NCF2 NCR1 NCR3 NEWENTRY NFKB1 NKX2-1 NLRP3 NOTCH3
NPM1 NR2E1 NR3C1 NUDT5 OCLN OPN4 OPRM1 PAX3 PCBP2 PCDH11X PCMTD1 PCNA PEX19 PGR PIK3CA PKLR PLCE1 PLEKHA7 POU3F2 PPP1CA PPP1CB PRF1 PRKDC PRKN PRNP
PSMB11 PTPN11 RHO RMRP RNASE3 RP1 RUNX1 RYR2 SCN9A SELE SERPINA1 SHOX SLC18A2 SLC22A6 SLC24A5 SLC25A13 SLC29A2 SLC2A4 SLC6A4 SLC9A6 SLU7 SNCA SNCG SOS1 SPP1
TBX5 TF TGFB1 TGFBR3 TLN2 TP53 TPMT TPO TRA TRB TRD TREX1 TRG TRIM22 TRPV5 TRPV6 TTN UGT1A1 UGT2B17 VDR VEGFA WAS WRAP53
